Organism: Saccharomyces cerevisiae S288C
Source: Alliance of Genome Resources disease annotations
Evidence codes: IEA electronic annotation

Associated genes (1):
- CEX1 (COPI-interacting protein CEX1): implicated via orthology, IEA based on SCYL1 (Hsa), yata (Dme)

Disease: autosomal recessive spinocerebellar ataxia 21
An autosomal recessive cerebellar ataxia that has material basis in homozygous or compound heterozygous mutation in the SCYL1 gene on chromosome 11q13.
Identifier: DOID:0111155
Synonyms: acute infantile liver failure-cerebellar ataxia-peripheral sensory motor neuropathy syndrome; autosomal recessive spinocerebellar ataxia 21 with hepatopathy; CALFAN SYNDROME; SCAR21; SCYL1-RELATED CONDITION
Parent terms: is a autosomal recessive cerebellar ataxia
